Organism: Canis lupus familiaris
Source: Gene Ontology annotations
Aspect: biological process
Evidence codes: IEA electronic annotation; ISS sequence or structural similarity

Genes annotated directly (2):
- PRKCD (protein kinase C delta): involved in, IEA; ISS
- TGFB1 (transforming growth factor beta 1): involved in, IEA; ISS

Genes annotated directly: involved in, IEA (4):
- CRP (C-reactive protein)
- F2RL1 (F2R like trypsin receptor 1)
- ITGAM (integrin subunit alpha M)
- SYK (spleen associated tyrosine kinase)

GO term: positive regulation of superoxide anion generation
Any process that activates or increases the frequency, rate or extent of enzymatic generation of superoxide by a cell.
Identifier: GO:0032930
Synonyms: positive regulation of superoxide release; up regulation of superoxide release; up-regulation of superoxide release; upregulation of superoxide release
Parent terms: is a regulation of superoxide anion generation; is a positive regulation of reactive oxygen species metabolic process
Regulates: positively regulates superoxide anion generation
